# decreased nipple size

Organism: Mus musculus
Source: Mouse Genome Informatics, Mammalian Phenotype annotations of single-gene genotypes

reduced size of the erectile projection at the apex of the mammary gland where the lactiferous ducts open

Genes whose perturbation gives this phenotype (2):
- Rxfp1 (relaxin/insulin-like family peptide receptor 1): Rxfp1<tm1Jgo>/Rxfp1<tm1Jgo> PMID:14701741; Rxfp1<tm1Aia>/Rxfp1<tm1Aia> PMID:15256493
- Rln1 (relaxin 1): Rln1<tm1Wint>/Rln1<tm1Wint> PMID:9886856

Identifier: MP:0013713
Synonyms: decreased papilla mammae size; decreased teat size; decreased thele mammae size; decreased thelium mammae size; reduced papilla mammae size; reduced teat size
Parent terms: is a abnormal nipple morphology
